Glial Cell Differentiation
Homo sapiens, miEAA, miRPathDB WikiPathways mature

microRNAs (1):
- hsa-miR-2467-5p
